Gene list: muscle alpha-actinin binding
Species: Homo sapiens
Database: Harmonizome dataset GO Molecular Function Annotations 2023
Description: Interacting selectively and non-covalently with muscle isoforms of actinin. Muscle alpha-actinin isoforms are found in skeletal and cardiac muscle and are localized to the Z-disc. (Gene Ontology, GO_0051371)
Link: http://amigo.geneontology.org/amigo/term/GO:0051371
Set type: molecular function
Association: gene-molecular function associations from curated gene annotations
Measurement: association by literature curation

Genes (15):
PKD2L1, PDLIM2, PDLIM1, TTN, PKD2, PDLIM4, MYPN, PALLD, PDLIM5, PRICKLE4, PDLIM3, PDLIM7, SYNPO2, NRAP, LDB3
